# olfactory receptor activity

Organism: Canis lupus familiaris
Source: Gene Ontology annotations
Aspect: molecular function
Evidence codes: IBA biological aspect of ancestor; IEA electronic annotation

Combining with an odorant and transmitting the signal from one side of the membrane to the other to initiate a change in cell activity in response to detection of smell.

Genes annotated directly: enables, IEA; IBA (706):
OR1AF1, OR2D2, OR51M1, OR51S1, OR5B3B, LOC119871146, LOC488617, OR5H13, LOC119863898, OR2W1, OR2T26, OR4C10C, OR51T1, OR5L1B, OR7D7, OR4C10, LOC485303, OR2T4D, OR6B6, LOC482215, A0A8I3P2W4, A0A8I3PEQ5, OR2AH1B, OR4D6, OR1A1,
OR9K2D, OR2A7, OR4C58, OR5D17, LOC119864128, OR5T2, OR2B7, OR52E22, OR1M1B, LOC486566, OR51H5, OR5D3, OR10AI1, OR7A63, A0A8I3SCI5, OR9S16, LOC119878771, OR8B58, OR7G5, OR6C85, OR5F1, A0A8I3NW60, OR5B24, A0A8I3NNG1, OR6T1,
OR56A1, LOC119865869, OR5W7, OR51V21, LOC119868846, OR52A16, OR7C19, OR13D1, OR2AH1, LOC119864126, OR2AK3, OR1AD1, OR4A47C, OR4G9, OR5J2, OR10AA5, OR5H16, OR5I1, OR7A69, OR9S22, LOC119864125, OR3A1, A0A8I3NP08, OR7G9, OR8S10,
LOC119876959, OR10AG66, OR8D1, OR4C5, A0A8I3MXH8, LOC119864298, LOC119869216, OR8G3, OR52J3, OR9I2, OR4C26, LOC541584, OR10V4, OR5W2, LOC119864893, A0A8I3P8B4, A0A8I3RNX3, OR51A25, A0A8I3PFK9, LOC119878391, A0A8I3NU88, OR2D3G, OR5AC27, OR4C11I, OR6C1K,
OR2T4B, OR52E1, LOC485225, A0A8I3P5D9, OR10H4C, OR5T1B, OR5K1, OR8K5, OR5J2B, OR6N1, OR9S19, OR2T2, OR5AK8, A0A8I3RWK3, OR10AA2, OR5B33, OR5M5, LOC119873752, OR4C136, OR5H11, OR6C17, OR52AC1, A0A8I3QQT1, LOC483568, OR13C2,
OR10J5, A0A8I3QNH4, A0A8I3NX45, OR52L1, OR4C32, OR5AK6, A0A8I3RYH6, OR2C3, OR4D10, OR10N1, OR10A7, OR6C1, A0A8I3PII1, OR10AG1, A0A8I3QNQ4, OR4Q2, OR5E1, OR2T6, LOC485259, OR6C27, LOC484858, OR52P1, A0A8I3PCR6, OR4X2, OR7A26,
OR8J2C, OR4X1, OR4N5, OR5B17, OR13C7F, OR5AS1, OR4C11, LOC119864986, OR10A5F, OR52I1, LOC119864129, LOC119872308, OR10AG67, OR2T15, OR8K7, OR5K5, OR6AA7, OR2AT4, OR6P1, OR2H10, OR6B9, OR51B9, OR5L1, OR10G9, OR8K87,
OR4C12C, OR10AG64, LOC100685324, OR4P4, OR10AB3, OR6B2D, LOC119864884, OR6C6K, OR4G11, OR6C2F, OR4K6, OR10A5, G3FJC0, OR5K18, LOC119865872, OR5G1, OR52N4G, OR7A73, OR6C6, OR52E2, OR4C1, OR13L2, OR2AV1, A0A8I3P7D4, OR6C63,
OR51K2, OR8A1, LOC491645, LOC119869315, OR51K1, A0A8I3NCU5, OR2W11, OR52E4B, LOC119867629, OR2B8, OR52N4, OR51AI5, OR6C2G, OR5W1, OR13A1, LOC119879369, OR7A71, A0A8I3NWZ8, OR7E154, OR7G10, OR8K86, OR10V1, OR5G3, A0A8I3NXN7, OR2R1,
OR4D9D, OR13C4, LOC119865984, LOC119866345, LOC488311, LOC119877634, OR2AE1, A0A8I3NPY8, OR8K54, OR5M10, OR13C8, OR5W2B, A0A8I3PNF0, OR4C10E, OR5AQ1, OR8S9, OR52N4K, LOC119873563, OR13C2B, A0A8I3PCY7, OR51L1, OR9K7, OR6B2C, OR5BA1, LOC482230,
OR1AB3, A0A8I3PNN3, OR10G9C, A0A8I3S4M5, OR8B1J, LOC477589, OR52K1, OR51A4, OR1L6, OR2L3, OR2AT2, OR13G1, LOC119864132, A0A8I3NW32, LOC119873754, OR5D18, OR13C11C, OR6M2B, LOC119881753, A0A8I3P994, OR10A3, LOC119878695, OR6C53, LOC485224, OR52B4,
A0A8I3Q1J9, OR7A58, OR8D2, A0A8I3P9X9, OR13P4, OR9S25, OR5B2B, OR8U9, OR7A60, OR2AG1C, A0A8I3S4V1, OR13J1, OR4B1, OR4D5, LOC119868847, OR6W1, OR2T24, A0A8I3NXL3, OR10AG63, OR13C7H, LOC119864131, OR5H12, OR4Q3, LOC119864931, OR52H1B,
OR5D15, OR8B1M, OR5D14, OR3A2, LOC119879090, OR6A2, OR14I2, OR8S15, OR9S11, OR5M13, OR8S2, OR4S1, OR1E1, OR52X1, LOC491652, A0A8I3S223, OR4P30, OR5M9, A0A8I3P363, OR10Q2, OR5AC26, LOC119864888, OR7G3, OR52N2G, OR7A23,
OR10J4, OR51B18, OR56B6, A0A8I3NYL6, OR2T1, OR51P1, LOC490585, OR5B12, OR7D2, OR6C35, OR5M3C, OR4E1, OR4C137, OR51F1, OR7G14, LOC119864987, OR10K1, OR4Q3B, OR52U1C, OR6X1, OR52J8, A0A8I3PFC0, OR9Q4, OR6Q1, OR1L8,
OR4L1, OR4C59, OR52E2B, OR4A47B, OR52AB2, LOC119864989, OR11I1, OR56A4B, OR51G2, OR5T8, OR51H2, OR7A67, OR7A74, OR6M2, OR52H7, OR2T22, LOC119868906, OR13P3, OR5A1, OR8B1, OR56B2C, OR4D9B, A0A8I3N151, OR52AB4, OR4K1B,
OR13F1, OR6Y1P, OR7A54, OR52L2, OR10A3E, OR6D6, OR4P11, OR8S1, OR5P4, OR4D1, OR2AG1D, OR4D11, LOC119864120, LOC119879316, OR9G3, OR6D5, OR2A58, OR8S7, OR6M1, OR52AB3, LOC119874718, OR56A1B, OR4D2C, OR13D1B, OR5B3,
LOC119864882, OR9K2, OR52N4F, OR6C89, OR4G8, LOC119878280, OR9S20, OR6F1, LOC119878457, OR51R1, OR5L1C, OR13D3, A0A8I3NA22, OR10A5E, A0A8I3P157, OR10J2, OR4G18, OR52K1B, OR5H9, LOC119864897, LOC119864887, OR4K14, OR9K2C, OR4A47, LOC403898,
LOC119873596, OR2A25, OR4F63, OR8K71, LOC119864891, OR2T11, OR10S1, A0A8I3N3H9, OR8B1O, OR13C7G, A0A8I3S704, OR2L3B, OR52E7, OR52X3, LOC483514, OR6C33, OR51L4, OR6C75, OR2AG2, LOC119879142, OR4A15, LOC483515, OR5B35, LOC487457, OR6C74,
OR6C87, OR7G7, Q95155, OR8U3, LOC119869210, OR5M12, LOC119863890, OR2A2, OR6C38, A0A8I3S2X8, LOC119878392, OR7A55, A0A8I3P3C5, OR10H1E, OR5AC1, OR51L5, OR13F1B, OR6N2, OR51B4, A0A8I3PG08, OR2AJ7, OR10H5B, OR7A53, OR5M3, OR10A4,
LOC119879188, OR52B2, OR2F1D, OR5P2, OR51AB4, LOC486582, OR2A9, OR10G6, LOC119864133, LOC489342, OR9S5, A0A8I3PRD1, OR8K1, OR10V5, OR5W6, OR7G6, OR52D3, OR51A18, OR8C7, OR10AG68, A0A8I3NRE1, LOC119878667, OR51V1B, OR5AR1, OR4A2,
OR8B60, A0A8I3NXX4, OR7R1, OR1F15, OR6K8, OR2L5, OR6M6, LOC485300, LOC489315, OR2Z1, OR52H1C, LOC119879344, OR4P7, A0A8I3QNC3, OR4D2, A0A8I3PAJ1, OR2T27, OR2AD2, OR10A5D, OR6B2, OR4A40, A0A8I3P6X6, OR7E153, OR4C38, OR5AK7,
OR5M13C, LOC607515, OR4K5, OR4G10, A0A8I3RU85, LOC119868824, A0A8I3P4U2, A0A8I3PJK6, OR2F1, OR5P5, OR13C1, OR6C75C, LOC119871298, OR4S2, OR4K2, OR56B2, OR52A17, LOC119865874, OR52E8C, OR9S26, A0A8I3P9P9, OR5G5, LOC482569, LOC119868924, A0A8I3NZ44,
OR51C1, OR13C7I, OR52A5C, OR9S6, A0A8I3P117, A0A8I3N631, OR52W1, OR6C83, A0A8I3N5B3, LOC485299, OR13D2, LOC541568, OR1M1, OR51A8, OR8J2B, OR8D6, OR7G13, OR10H4D, OR9K1, OR52H2, OR3A1H, OR6C6J, OR52AD1, LOC119876770, OR56A3D,
OR5AL2, OR6AA6, A0A8I3PLR9, OR10D5B, OR9M1, OR56A3C, OR10D4, OR56B2D, OR4H12, OR2T20, OR5AP2, OR56A4, OR6C69, OR7G8, OR2A12, OR5C1, LOC491653, A0A8I3PID8, OR8D4, OR51A6, OR2A5, A0A8I3NWZ1, OR6B1, OR2W3, OR8B3,
OR1I1, A0A8I3P4I2, A0A8I3M9S5, A0A8I3NXB1, OR10J14, OR2D3, OR8U8, OR56B1, LOC119864127, OR2A14, OR2T13, OR10T1, OR5BS1, OR10W1, A0A8I3MXR7, OR1K1, OR8B12, LOC119877338, OR52N2, LOC119864295, OR10V10, A0A8I3QAX2, A0A8I3NBI1, OR2AG2C, OR8G6,
OR4D9, OR10T2, OR51H1, OR9I1, OR10Z1, OR8S3, OR5M8, OR5T1, LOC485282, OR7A64, A0A8I3S9J1, OR10K2, LOC119877821, OR5B2, OR2D37, OR6E1, LOC119879376, OR51E2, OR2B11, OR10Q1, LOC119877363, OR5B21, OR4P32, OR14J1, LOC119868849,
OR8B9, OR9S12, OR4N2B, OR7A52, OR12J1, LOC119864123, OR13C11B, OR4P6, OR2A9B, OR8J2, LOC119863872, OR7A56, OR6C4, OR6V1, A0A8I3P594, OR8B1L, OR10C1, OR5G1B, LOC119864890, OR7C1, OR51AC4, OR52P2, LOC119869077, OR8J3, OR5T2B,
LOC485275, OR9G4, OR8BJ4, A0A8I3RU69, A0A8I3P219, OR13C3, A0A8I3NG63, OR10AG65, OR8B1K, OR10H1, OR2L17, OR4C10F, OR4C146, OR2L5C, OR5D13, A0A8I3PFL4, OR4A47D, OR52H9, OR55B1, LOC119877633, OR5J1, A0A8I3P3V6, A0A8I3PFB3, LOC489332, LOC119866335,
OR8B1N, OR7A65, OR8B100, LOC119877346, OR10D5, OR2C1

Genes annotated directly: enables, IEA (29):
LOC608349, LOC482553, A0A8I3RSF4, OR13E1, OR11H6, OR9A4, OR11H12, OR11G11, OR11J4, OR11G9, LOC482217, OR9A4C, A0A8I3QCP0, OR11G2, OR10AB2, OR11J6, OR1P1, OR9G10, LOC119875989, OR6Z2, OR9G1, OR11G2B, OR11H7, OR11G5, A0A8I3NSU1,
OR9A2, OR11G7, LOC119863894, OR6Z3

Identifier: GO:0004984
Synonyms: odorant receptor activity
Parent terms: is a transmembrane signaling receptor activity
Child terms with annotated genes: G protein-coupled olfactory receptor activity (2)
